Immunophilins
Homo sapiens, HGNC gene groups

In molecular biology, immunophilins are endogenous cytosolic peptidyl-prolyl isomerases that interconvert between the cis and trans positions. Immunophilins are targeted by immunosuppressive drugs such as Sirolimus (earlier rapamycin), cyclosporine, and tacrolimus. For these drugs in particular, known immunophilins such as cyclophilin catalyze the cis-trans isomerization of peptide bonds, particularly X-Pro peptide bonds. This isomerase activity can be inhibited by immunosuppressive drugs.

Identifier: HGNC group 921
Parent terms: subgroup of Peptidylprolyl isomerases
Child terms with annotated genes: Cyclophilin peptidylprolyl isomerases (PPI) (19); FKBP prolyl isomerase family (FKBP) (18)

Cyclophilin peptidylprolyl isomerases (PPI) (19):
- CWC27 (CWC27 spliceosome associated cyclophilin)
- LRR1 (leucine rich repeat protein 1)
- NKTR (natural killer cell triggering receptor)
- PPIA (peptidylprolyl isomerase A)
- PPIB (peptidylprolyl isomerase B)
- PPIC (peptidylprolyl isomerase C)
- PPID (peptidylprolyl isomerase D)
- PPIE (peptidylprolyl isomerase E)
- PPIF (peptidylprolyl isomerase F)
- PPIG (peptidylprolyl isomerase G)
- PPIH (peptidylprolyl isomerase H)
- PPIL1 (peptidylprolyl isomerase like 1)
- PPIL2 (peptidylprolyl isomerase like 2)
- PPIL3 (peptidylprolyl isomerase like 3)
- PPIL4 (peptidylprolyl isomerase like 4)
- PPIL6 (peptidylprolyl isomerase like 6)
- PPWD1 (peptidylprolyl isomerase domain and WD repeat containing 1)
- PTPA (protein phosphatase 2 phosphatase activator)
- RANBP2 (RAN binding protein 2)

FKBP prolyl isomerase family (FKBP) (18):
AIP, AIPL1, FKBP10, FKBP11, FKBP14, FKBP15, FKBP1A, FKBP1B, FKBP1C, FKBP2, FKBP3, FKBP4, FKBP5, FKBP6, FKBP7, FKBP8, FKBP9, FKBPL
